Organism: Homo sapiens
Source: Harmonizome dataset JASPAR Predicted Human Transcription Factor Targets 2025
Set type: transcription factor
Association: target gene-transcription factor associations predicted using known transcription factor binding site motifs
Measurement: association by computational motif search

Genes (2500):
TSPY10, CT45A8, LY75-CD302, PXDN, DOK7, H4C15, RORA, GTPBP6, CT45A7, CPNE2, PPP2R3B, RGPD3, STK24, SYT7, DPEP3, SCO2, SRMS, UBL4A, SUMO2, NPY4R2, C1QTNF5, ADCY8, STK39, LRP5, LILRA6,
RFLNA, LGALS7B, NR2F6, ZNF367, CLSTN1, LTBP3, PWWP2B, ERLN, NLRP3, FBXW5, SLIT3, FMNL3, CHD6, PKMYT1, ANKRD11, SLC25A23, CRTAC1, SLC39A13-AS1, SLC22A23, USP48, LMBR1, FASN, GJC2, ZFTA, TERT,
COMTD1, SCMH1, FAM25G, CNRIP1, SEC14L2, INHBB, INO80D, ANKRD44, CSNK2A2, PPAN-P2RY11, CBFA2T3, SPG7, VAV2, SLC38A10, TNNI2, CCNK, ZFPM1, TGFB1, ABO, FAM174C, BRD3, GRID1, SLC25A6, DIP2C, SIGIRR,
SLC39A4, SRRM5, PRKD2, NPPC, PNMA3, EPB41L4B, GAL3ST3, BRD1, PXMP2, SLC22A31, KAT6A, FUOM, NPTXR, CERS6, CT45A10, CELSR1, PRKCA, EPOP, MYL11, PRKCSH, EEIG1, MMP28, NPIPA2, RGS11, SCGB3A1,
TMEM271, DNLZ, PCDHA4, USP32, TPGS1, TNNI3, ARPC4-TTLL3, ABR, KLF16, NDUFAB1, CERS1, C2CD4C, PRR18, GPR153, GDNF, EFS, DLG5, MFHAS1, KLK6, SDC3, SOS2, WIZ, KCTD11, PRDM15, KRTAP5-11,
C8G, SNED1, SHC2, ALPP, SETD3, RBMY1D, KCNH8, CYS1, ST20-MTHFS, BACE1, HCN4, NHLRC1, SND1, DIRAS1, GCH1, SLC30A2, RIMS4, PHF21B, MAPK12, PRPH2, ZNF362, CCDC169-SOHLH2, BEND7, CNIH2, PRR20E,
TNFRSF25, CDAN1, SLC66A2, ATP2A3, SH3RF1, SAP25, SKI, FBLN2, HRURF, SPIB, CORIN, ASAP1, MARCKSL1, KLHL17, SYNE3, ABCB9, RPS6KA4, CNN3, USP25, MRPL14, FAM89A, ARHGAP32, GNAQ, CLIP1, MXRA7,
BRF1, CCDC187, LONRF2, PFKL, DMTN, C1QL1, MAGEL2, FGF19, KCNG3, SLC16A3, BCL11B, RBM14-RBM4, FGF4, FRAT2, TBC1D10B, SYCP2, SHISA2, TMEM52, MRPL41, CPTP, GLUL, JUND, CITED4, NOC2L, NCAPG2,
NAPSA, CD248, CCM2, TBC1D24, DVL1, WNT7B, WRAP73, XPO6, SYDE2, ZNF511-PRAP1, ZNF768, IGF2BP2, LRIG1, SOX8, JAG2, CYP46A1, AMH, GET4, FGFR3, GALNT9, NAPB, ZNF652, ELAVL1, AMFR, INS-IGF2,
MRGPRG, CD99, PLCXD1, SOX18, PNMA6A, ZNF318, KANSL1, RBM15, SLC12A7, NETO2, APRT, NHSL1, PYCR1, RHOD, INTS11, INTS12, TEKT4, ARID4B, KCNK12, TRIM47, NINJ1, PROB1, REPS1, TMEM129, KIF1C,
TXN2, EML3, AURKAIP1, SPATA2, RNF157, PTPRS, ONECUT3, TMEM163, MAFK, LAMA5, ETF1, STX2, ABCD1, FAM193B, WIPF1, MUC5B, LMF1, CAMK2N1, PCSK7, ARFRP1, PIGZ, RANBP9, DOC2B, RIPK4, H3C13,
ZBTB46, C2CD2, BHLHE23, IRAK1, ZNF746, CLCNKA, ZBED4, ZDHHC14, HRH3, MAP3K14, STKLD1, ADSS1, HTR1D, INPP5E, PLXNA3, EFNA2, TFRC, ACVR1, C1QTNF12, MMS19, MAMDC4, WEE2, RNASET2, FANCA, RPH3AL,
PRICKLE1, PLD2, ITGA11, HNRNPC, ELAVL3, ZNF160, CNKSR3, UCKL1, DGCR6L, PPP1R9B, ARHGAP39, FBXL16, RCAN2, COPZ2, OPN1MW3, SPATC1L, LHFPL3, ITPK1, BMP1, LPIN2, LMTK1, RIN3, SKIL, HERC3, N4BP2L1,
TAF4, PIEZO1, ARHGAP30, FSCN2, CEP104, TCF3, ANKMY1, SCN5A, RILPL1, CAPN15, SHOX, MELTF, BARX1, CDK17, METRN, BTG3, PVALEF, CAMK1D, CMIP, C1QL2, ACOT7, ATP6V1E2, NOL4L, CCDC69, UPP2,
SH3PXD2A, INS, DENND11, NKIRAS1, CYB5R3, UNC5A, GBA2, ACTR1B, TMEM200C, FYN, MAP4K2, PARD3, SURF4, TMEM54, ACE, TSTD1, CYB561, IRF2BPL, ZG16B, FTCD, SERPINE2, GFUS, COPRS, FKBP1A, SF1,
GSR, MDK, NACC2, PTRH1, WNT4, ZCCHC14, ESPN, ZNF496, MAFA, PDXK, TCF20, MINDY4, EHMT2, IQSEC1, MGAT4B, HOXD9, ZXDC, PPDPF, PEMT, TMEM59L, TMEM158, RNF130, SMIM10L2B, HES2, NANOS3,
SOWAHB, FZD9, MRPS34, CLEC14A, SFTPA2, TOX2, PAXIP1, NTAN1, MCFD2, RBFOX3, MPP3, CUL3, SLC49A3, PACS1, MESP1, UBE2Q1, EMILIN3, ADAMTS8, CYBA, METTL26, MAPK9, GRHL1, SALL3, LLGL1, RNF213,
CTAG1B, PRR22, PLEKHH3, SLCO3A1, REEP4, ING3, EGFL7, EVPL, MOCOS, DNAAF3, PGBD5, ARHGAP21, OXCT2, AGPAT3, PGGHG, CASP6, LRRC23, TNFRSF4, TUBB4B, KRTAP10-2, CEBPD, RTL5, ZMYM5, ALX3, PHGDH,
DCTD, SPON2, PITPNA, EXOC3L4, CREB3L4, TSEN54, MROH6, CNOT6L, TRAM1, GOLT1A, TCF24, H3C7, DCUN1D2, AJUBA, PIM3, KDF1, NKX6-1, TBXA2R, GRIK4, PREX1, UNKL, MVB12B, NKX2-4, RNF214, RNF208,
ERFE, USHBP1, TMEM215, AFAP1, ACAP2, ESYT2, GTF2IRD2B, FOXD2, NANOS1, AKAP8L, APBB1, PPFIA1, RNF217, FAM78B, FLYWCH2, FEM1C, SMIM1, TWIST2, MRPL40, ATP8B1, AAMDC, DDN, AK8, FYCO1, ADGRG3,
KLF14, TLE7, COL5A1, EXD3, NOXA1, FGF22, CTU2, FGD1, VEZF1, NCOA3, RNF166, MFNG, CYTH1, FLNC, FKBP8, SLC25A1, DMWD, ANKRD33B, RDX, LMNB2, NPTX1, TMC6, TSPEAR, CPNE7, IL11,
CLTB, SLC9A7, SHROOM1, CTSZ, TMEM178B, CACNG6, TDRP, DACT2, ERICH1, SPI1, GAB2, TFCP2L1, DPYSL4, LEMD2, TTC9B, EIF4E3, AEBP1, SLC24A4, HNF1B, MTMR12, MPC1, CAMK1, RNF228, UNC13D, MTA3,
NFYB, TRAPPC14, SLC9A3, SRRM2, ALS2CL, LMF2, CDC42BPA, MORC4, MSANTD2, FA2H, WNT3A, SLC16A8, PIP4K2B, HYCC1, KIAA1549, PRSS21, RCAN1, PLPP4, KLF3, DNAJC11, LRP11, MMAB, MCRIP2, IL10RA, TET3,
CHMP1A, SPATA33, SHROOM2, AQP12B, MYZAP, KIF17, MAP3K15, GRB10, SCT, MYH9, PHYKPL, SPNS1, CDYL2, TUBB4A, PITPNM3, KLF15, LRRC41, E2F2, MAP3K10, SH3KBP1, ENTPD2, TUSC1, STAU1, MAN1A1, TRABD2B,
PPP4R3A, HIPK2, YBX2, GPNMB, RALGDS, NADK2, SLC12A4, LEP, CDK4, KCNAB3, NPDC1, ADIPOR1, VSIG2, SLC52A2, CPLX1, INSR, ADORA2B, DPF1, EPPK1, PSME4, DESI2, TESC, DENND5B, ARHGAP17, NUDT18,
DUSP15, CTRB1, SLC6A8, LRFN4, GAS7, MMP1, CIZ1, SCGB1C2, SFMBT1, PRKX, BOLA2B, TGIF2-RAB5IF, CACNA2D3, SFTPC, BTBD6, MLXIPL, GBX2, LATS2, POC1B-GALNT4, ZMYM2, CRMP1, ABCC4, TMEM229B, PLPPR3, CARD19,
PLXNB3, GIGYF1, IQANK1, GLIPR2, PPP1R3G, BRME1, ANKRD13B, NEURL2, INSM1, YWHAE, SPIRE1, B3GALNT1, GPT, SLC6A4, PKNOX1, MYO1E, CHST3, NKAIN2, TMEM250, AQP12A, HHEX, RFNG, SLC9D1, HS3ST6, CCDC85C,
TP73, PNCK, NRTN, L1CAM, LOC102724428, PDZD2, ANK3, ZNF438, MAP2K2, FGF3, GALNTL6, TSPY8, TSPY4, TSPY9, RNF170, KREMEN2, ZFR, PGF, RSF1, LRRC75A, TTC7B, AMIGO1, BRD4, DCST2, WDR1,
TRABD, MICALL2, PTTG1IP, COLEC12, BIRC7, ASPNAT, PEDS1, SLC16A11, TRANK1, LDLR, KCNK7, MAP6D1, ARSA, ARL17B, ATXN2, PDS5A, PRSS12, MUC6, VPS16, FNDC11, CYP2W1, TGFBR3L, WTIP, CHSY1, IGFALS,
KMT2C, MAPK3, ADRA2C, LETM1, SLC25A2, PIKFYVE, ASCL2, ZNF787, CHPF, BIN2, AP5B1, CTSD, VWCE, TMED7-TICAM2, MTCL2, RBMY1B, MAN2C1, PLIN4, PDE4C, RASGEF1A, ATG9A, GNPTG, CTSF, RBMY1J, BRMS1L,
TCEA2, CALML5, CAPN5, FSTL4, KRTAP10-11, MNX1, SOX12, CDH22, CEND1, NECAB3, ABHD15, ULK2, ADAM8, ZNF469, DYNLL1, RAPGEF1, ARHGEF3, ADAM33, MRGPRF, DSC3, LPCAT1, STX16, PRICKLE4, SHARPIN, HR,
UBALD1, SLC34A3, TBC1D20, KDM2A, FAM78A, IRF2BP1, MISP, CELSR3, REXO1, ABCA2, MAP3K2, FLII, TYSND1, CAMKV, PANX2, JAG1, RPP25L, FAM53B, ADCY5, RAB4A-AS1, CCSAP, CKB, LIN9, ANO1, TP53INP1,
FAM9C, SLC2A6, CEBPA, SPAG9, AFG3L2, DNMT3A, PITPNM2, IGF2, TAS1R3, TMEM120A, COPS9, CT47A7, CT47A1, CT47A11, SESTD1, CDC42BPB, GSTZ1, KIAA2013, CD79B, ANKRD63, PER3, NRARP, EOGT, LCNL1, KLF12,
DRC4, TMIE, SELENOO, CROCC2, PPP6R2, FGFR2, NTN1, PABPC4, EVA1B, NPLOC4, POLGARF, PPP1CA, PTPRH, RTN4RL1, LAMC1, TELO2, ARHGEF16, CT47B1, HIVEP3, ZBTB44, CACNA1B, ENKD1, RTL6, NUTM2E, TULP4,
ADAP1, ETNK2, EEF2KMT, RYK, FAM110A, GIT1, LRRC45, HOOK3, LRRN2, PRDM4, AP3D1, THEM6, A4GALT, TLCD2, TMEM132D, TSSC4, DUSP12, BEX2, RRM2B, SLC6A19, MAP3K21, YDJC, AIFM2, NCOA2, GLDN,
HECTD4, TCAP, B3GNT8, RETREG1, ISM2, KCNH3, ICA1L, CBLN3, PDGFB, IRX2, CTNNBIP1, HNF4G, VSIR, ZXDA, ANKRD16, AGO2, ZFP41, CORO2B, DPP4, PBX3, RNF223, RAI2, SLC25A29, KIF11, IDE,
TMEM187, MEX3D, NCS1, AKAP8, LY6H, JMJD8, SEC61A2, KDELR2, STOM, CACNA2D1, PTPRA, ZNF280B, PRKCZ, DEAF1, SLC2A4RG, RNASEH1, TNFRSF12A, UCK1, CCDC71, MOXD1, RPL15, SEZ6, EPHB2, KCNK3, RGS10,
PLXND1, INPP5A, PROC, CCDC154, RPS6KA5, FBH1, ABCA3, CDIP1, ADAMTSL5, SYT15B, KCNB1, PIP4K2A, LY6L, TRPV4, CHRM4, APOBR, PPP1R12C, GPSM1, TCIRG1, PPP4R1, KRTCAP3, NIPAL2, COPG2, PTK6, GPX1,
ACTR3C, JAK1, ZBTB26, PTGDS, DRD1, ANXA8L1, SACK1C, USF2, FANK1, DHX32, CCDC40, HCN2, TSR3, POLE, PARD6G, CNGA1, PAXBP1, KRTAP2-2, NSMF, TMEM179B, HLCS, ANKRD39, LRIG3, SMIM32, FIGNL2,
TBX2, USP12, ATL3, SLC25A34, ZIM2, PEG3, CCDC188, PHTF1, FAM171A1, ARF1, TRPV3, FAM217B, PEX2, LGALS12, POMT2, CLCF1, RNF103, TLCD3A, TLL2, DNAAF5, JAKMIP1, CASKIN2, KLHL21, CD151, SOWAHC,
IGLL1, CDON, VDAC1, TPSG1, LRRC26, DNASE1L2, HES5, GCLM, VSX1, PTGES2, SMARCC2, B3GALT6, CTDSP2, GNG14, DUSP3, SLC26A1, DCST1, FCHSD2, B3GNT9, SLC38A1, FAM110C, ATP9A, DENND6B, PTPRN2, ST14,
SH3D19, ADAMTS2, HACD1, CHST1, DALRD3, SOCS1, RNF149, ABHD17A, NOTCH2NLB, PIK3AP1, HAPLN3, GPR157, AK7, SARAF, MCRIP1, DSEL, ZFTRAF1, GOLM1, SLC35E4, SLC35B2, PUS7, PLEKHA7, CTBP1, NRG3, CUEDC1,
PKD1, KYAT1, STX1B, SBK2, KDSR, BICD2, PKDREJ, S100A9, KIAA0753, TXNDC17, NBPF10, CTAG2, CT45A5, SLC27A5, SYNC, KLHL30, ANXA11, CHRND, FOXE1, MTUS1, HES6, NUP210, NYAP1, HMX1, CYREN,
SPEGNB, XYLT1, CRYBA2, CABP7, COL4A3, NTN4, B3GAT1, CHCHD10, TRMT61A, ABCB6, PPP1R14A, RBBP7, PYGB, OPRK1, KCNH2, LIME1, GPR20, ACTA1, DNMT3L, ERICH4, PTPRT, MXD3, CTAG1A, SLURP1, TRIM27,
THSD8, SOCS3, LCN10, INSYN1, ALPK3, NME3, CCNI, PRIMA1, PIEZO2, DLGAP1, CIMAP1B, TAF11L7, NPTX2, POLR1D, MRPL12, GCN1, ESPNL, DPF3, SDC4, TBC1D3G, PACSIN2, SLC6A18, PYGO1, ARRDC1, ZNFX1,
LGI3, FAM47E-STBD1, GATA2, TRAF3, DUSP7, PLEKHH1, FZD8, FNDC10, BRAF, SMAD2, SUSD2, CD24, BCL11A, SFRP1, SYN1, PYDC1, RFFL, GPRIN1, COMMD3-BMI1, EPS15, PHKA2, PSMG2, LAD1, IGLON5, WNK4,
ADI1, SYSRN, RNF103-CHMP3, PLA2G10, FAM131C, TTC34, CALY, SGMS1, NID1, GAS6, CSTB, TSPAN31, ANKRD9, BORCS6, ACSF2, CBX7, PPP1R7, CPEB1, CRELD1, CDHR5, LMNA, MEX3A, GUSB, CLPX, POLR2L,
HOXD10, EZR, TNFRSF13C, MTRR, RAB11FIP4, MAFG, DNAAF1, APOE, CUX2, ATP6V0C, SEPTIN1, CT47A4, CT47A3, CT47A2, CT47A9, CT47A8, CT47A6, CT47A5, CT47A12, CT47A10, MACF1, FAM131B, PRDM5, ST6GALNAC4, FOXQ1,
UXS1, ARVCF, RNPS1, OSGIN1, FAM246A, RBPMS2, SBK1, ATP7B, TMEM132C, DUOXA1, LINC02762, LSM14B, ANO9, CARD9, CFAP46, ZBTB7A, NOXO1, RABL6, LHB, GAREM1, EEF1D, RGMA, FZD10, NKX6-2, MSL3,
NAA10, ARHGAP4, AKAP17A, GREB1L, SBNO1, TCEA3, GJA3, BAIAP2L1, FAM174B, PGP, LYL1, PAWR, B4GALT6, TSPY2, KRT19, GPN3, ATP2B4, HSPA9, FREY1, GRSF1, FADS6, ZFAND2A, GPR143, DYNC1LI1, PHF2,
DPYS, TBX6, BNIP3, JUP, ABTB1, CLDND2, CCDC92, GFI1, FAM181B, MEF2D, LAMTOR2, LINGO3, CIMAP1D, WNT11, ADAM12, CDH24, SLC6A6, DGKE, CDH15, TRAPPC11, DYNC1LI2, KMT5B, NECTIN4, DNPEP, KIF19,
NELFA, PODNL1, NANOS2, SRPK1, ACYP2, PALM, PCOLCE2, ITIH3, TMEM210, BHMT2, STK4, ZNF511, CALML6, TSPAN9, UBTD1, SNX22, FLT1, ABCC8, KCNQ3, ECHS1, GNG4, NUDT8, CARD16, TTLL9, LNX1,
RGL2, AXIN2, GNG13, LIMS2, PEX10, LRRK1, PMEPA1, ZNF704, RETREG3, ADAM11, SMARCD2, ELOVL2, TACR1, IGFBP7, PARP1, ICOSLG, ACTA2, PCBP3, CABLES2, NOVA2, SLC16A14, ATG16L2, ZNF335, CLIC4, JPH1,
RBBP8NL, GATA5, BTBD7, SCAF1, SPPL3, E2F1, DRAP1, KCNT1, TANGO2, HCFC1, ZNF296, ABCB10, ARHGAP22, STOX2, TLCD4-RWDD3, STOX1, MBD4, SLC33A2, ANKRD10, DUT-AS1, LRP8, SLCO4A1, CCDC92B, RHPN2, BLMH,
GPR155, SRSF12, FOXO1, LZTS1, JMJD1C, WDR86, DUS1L, NTSR1, SLC66A3, CRHR1, FOXL3, DCHS1, KCNMB4, SLC25A37, NLN, PDLIM3, EPOR, FYB2, UBE2S, CRTC3, MIDN, ACTL6B, KMT2A, RAB6B, CA2,
CTXN1, SATB1, DLGAP3, SACK1F, MAGEA10, DPH7, H1-0, MLLT1, OLA1, IL15RA, PPHLN1, YAF2, ENTPD8, WDR90, HSDL1, RAP2A, MAP4, CDK2AP1, PDZRN3, COTL1, TMEM150A, RDH10, RASGEF1C, SLC22A3, MXD4,
SPTB, SERGEF, TIGD5, NUDT19, HMGN1, MYSM1, MCOLN3, OTUD7A, DNER, SGO2, FRMD3, CLOCK, PKP3, TMEM38A, PRPSAP1, HSBP1L1, CD8B2, ZHX3, RHPN1, ZNHIT2, EPHA1, TCP10L, ZNF236, TSPAN32, SLTM,
RRP1B, SLC38A3, KCNB2, SUN1, ZNF629, MTMR10, SAMD4B, KMT2B, AGMAT, PRR5-ARHGAP8, DEXI, FAM193A, KIF21B, PDZD4, UROD, DGCR2, DMPK, EXOSC6, D2HGDH, MRPS26, ATG4B, THAP4, STIMATE, STIMATE-MUSTN1, EEA1,
SAE1, ZNHIT1, HPS4, SYT2, MED15, NRP1, TBC1D9B, PRTN3, SLC17A9, AKR1B1, TBC1D2B, SH2D7, MOB1A, BPNT2, SLC44A4, CCDC71L, OPA3, LYNX1, CMTM4, GPR156, DPEP2, KANK4, MCF2L2, ZNF598, CARD10,
TNNT3, FAM107A, CENPX, SGPP2, FOXRED2, HGFAC, LY6D, FOXI3, TGFA, ADAMTSL2, FBXL14, PTGER4, WWC2, IRX3, ADGRD2, MRPL34, CIB1, MTA1, SNTA1, BCAP31, IL20RA, FAM86B2, FAM86B1, CALHM2, CEP131,
CCDC93, BGLAP, SEPHS1, SCRIB, BTBD2, OBP2B, FBXO11, NPC1L1, ANKZF1, ELOA, KCNK9, GPR137, ZNF639, KMT2D, STXBP6, USP6NL, CLN3, INTS15, CNBD2, MZT2B, RGS9BP, ZNF777, PHLDA3, AP1B1, GALNS,
NES, KDM6A, PRKCD, PDLIM1, TMED8, NALCN, POLN, HAUS3, ABCA5, BAHD1, GALNT15, ZNF792, MOGAT3, ADGRG2, SLC75A1, PWWP2A, JOSD1, TMCC3, FZR1, EBF4, PITX1, PLEKHD1, LONRF1, TMSB15C, CENPT,
TPD52L2, MROH1, RBM24, TMCO4, UQCC5, KEAP1, PTF1A, ZNF513, DPY19L3, LYSMD4, MCM7, RAB32, LCK, HECW2, ERC2, RICTOR, FSTL3, UBTD2, ANKRD37, TMEM65, SESN1, CEP57L1, NUCB2, TNFRSF11A, ZC3H4,
DENND4B, ANKH, LMX1B, PLEKHA2, FAM135B, MBD3L1, EIF3A, CCSER2, RSPO4, RILPL2, SIGLEC6, NPFFR1, ANKRD29, ZNF611, HAPSTR1, IPMK, CCT6B, MMP23B, IFFO2, RACK1, SBDS, NFKB2, MEIS3, PKN1, TBC1D3I,
ZNF641, HACD2, WDR91, SHANK3, MMP24OS, SERPINF2, FBXW7, DYNLT4, NPC2, IER5L, ADGRA1, HID1, TMEM115, KDM7A, PLPP7, PRSS50, TEX2, MLLT6, LOXL4, TPM2, BAD, AMMECR1L, SLC13A5, RAPGEF5, SLC16A2,
CASKIN1, PPP1R14B, GCC2, LRRC74B, ADCY9, PHACTR3, MAN1B1, ABHD3, SYT6, UBE2N, CCT6A, RBFOX2, ARL4C, NDST2, MPZ, SAMD10, HTR7, WNT9A, NECAB2, SQSTM1, NOTCH1, ANKRD23, BEND3, CCDC78, ART5,
ACAA2, HSD3B7, FOXO3B, TMDD1, CDKN2D, NEMP2, LRFN1, FBXO30, CGREF1, KCNJ10, NEURL1B, GSPT1, LRATD2, CC2D1A, MEGF9, SLC35E2B, POLDIP2, VMA12, SEMA7A, ZNF512B, IQSEC2, CYP7B1, VEGFB, SNAPC4, COL8A2,
TANC2, MYO1D, CA8, PLEKHN1, XIRP1, SKAP1, MYO10, SLC18A3, STRN4, GMFG, TRIP6, MYO5B, CHAD, RHBDF1, IGDCC3, GRIK3, LEFTY2, TWF2, SLC41A2, FUT7, TRAF4, PPP1R13B, ARPIN-AP3S2, MADCAM1, ZC3H12C,
GNPNAT1, KNDC1, MRPL36, TIMM13, TSPAN17, TCFL5, AZIN2, GPIHBP1, TCERG1L, RNF141, TXNDC5, RNF19B, DUSP8, LRRC14B, MYO15A, CACUL1, RAN, MRPL38, RASA3, SLC25A22, MFSD6L, GJD3, DGAT1, DUSP5, MFSD2B,
SERF2, NPW, ICAM1, ARHGAP6, RADIL, IRX4, M1AP, UBQLN4, NDRG2, INTS1, ZFAND5, MAPK1, CD99L2, PDIA2, CREBBP, FAM246B, KRT17, CCNP, CRHR2, SBNO2, UCN, SOBP, PSD2, ATP5PD, KCNH4,
RFWD3, SMIM29, HS3ST3A1, MCTP1, SRRD, CD58, RAPSN, H6PD, B4GALNT4, GSC2, CDK5R2, FAM20A, BRD7, EBF3, PLD4, GFER, KCNQ2, RNF38, FGFR1, CTNNAL1, ROM1, TMEM276-ZFTRAF1, WDR59, TNS1, LRRC20,
CNNM4, SEMA4D, CCZ1B, IGFBPL1, AGBL4, MIPEP, MYCL, PIWIL1, MSI1, VPS26B, TMEM229A, SIGLEC14, HSPE1-MOB4, NRBP2, ECE1, SLC2A13, ASMTL, NUDT16L1, PTAFR, DAGLA, SLC8A3, ZNF395, FOXP4, GNA13, NIBAN1,
NRL, UHRF2, ZNF32, KLF13, HMGA1, BACH2, ARHGEF40, PCBD2, NEUROG3, SEMA6B, CYFIP1, LIPT2-AS1, SPRY4, NIN, SNX19, MOGS, ARHGEF35, GOT2, LOC102724652, SAMD14, KIF26A, SH3BP2, P3R3URF, LNCEGFL7OS, TMEM243,
PDGFC, OR2V1, DRD4, RNF126, ADGRL1, NDRG3, PRDX2, DGKI, RUFY2, RHBDF2, SNX13, APPL2, ZNF57, ITPKA, MPST, SACK1H, MAPK11, RASGRP2, ANKRD36, TARS3, EPHA2, CADPS2, KCNJ4, GOLGA8M, PTPN3,
PALM2AKAP2, CRYBG3, MARK3, TCAF2, KIF13A, CFDP1, SIGLEC10, PITPNM1, PLXNC1, CAPN10, UNC119B, AIRE, NKX6-3, BMP8B, TMEM150C, SACK1G, FNBP1, LIMD2, CBLN1, SDF4, EPB41L2, RIMS2, UNC79, LRRC27, AGAP1,
USP39, CD7, WDR97, ANKRD18B, DPCD, ADRB3, HSD17B4, DCAF17, ZYX, CCDC8, DOCK6, RC3H1, GRK5, HAAO, CNIH3, GPN2, GABBR2, GLIS1, BATF3, RMDN3, FOXJ1, ITM2C, PCYT2, HHATL, SH3GLB2,
SVIL, LAMA1, CC2D1B, GLTP, TXNRD3, AQP2, ABHD14B, IRF2BP2, FBXL15, IHH, FBXW4, MAP3K5, ARX, TBC1D10C, PARP6, ZHX2, CDC25B, CENPB, TEDC1, SHCBP1L, TGFBRAP1, CIAO1, TMEM127, BEGAIN, STRBP,
ARHGAP36, PRKCQ, TBX20, NEUROG1, CRACR2B, EGLN3, DBX1, SLC15A1, MMEL1, MYO5C, EIF6, PIGQ, NHLRC4, LYSET, GSK3A, HS3ST1, HOMER2, DMRTA2, BAZ1B, IFNGR2, SHISA6, HTR6, KHK, IFITM5, ZDHHC12,
ALPL, PEX16, ADCY7, KRT80, INPP5F, UBE2G1, LARP6, NOL9, CCER2, TANC1, MCIDAS, ATP8A1, GDPD5, ANKS6, EFNB2, BCL9L, PABPN1L, ZAP70, ANK1, TVP23A, RNASE12, KLHDC7B, HCN1, ADPRM, ANKRD65,
PPP1R3B, TTC13, MIF4GD, HECTD3, OTOP1, ANGPTL2, KIAA1614, IGF1R, SIRT7, FBLN7, RRAGD, WEE1, H2AX, MOB3A, EGR4, SIAH2, KPNA4, MAFB, ANHX, SUPT20HL2, SUSD1, RIIAD1, HGH1, SCRN1, BMP7,
ADGRA3, CGB2, LCN8, B3GNT7, ZNF141, LRRC38, PRKRA, MUC2, LRMDA, ZNF541, RSPH6A, FAM163B, TRIM71, METAP1, RIN1, PLLP, ATAD3A, KIF21A, NALF2, SHISA7, TLE5, RWDD4, PPM1J, CRY1, ELOVL1,
GSG1L, CFL2, GPCPD1, IRX6, RAB11FIP1, ITGA5, MACO1, TRIM11, NAPRT, KRTAP5-2, SPSB3, ARV1, ADD1, BIN1, MAN1C1, RRBP1, RTL8B, SH3GL1, TRIM62, POGZ, ATP11A, RARRES1, GGT6, FBXO32, KATNB1,
PINK1, NRAS, HACE1, DPAGT1, SIGLEC5, WNT7A, ELAVL4, SSH3, TRIM7, GLT1D1, RGS7, ATXN7L3, ACSS1, INAFM2, NUP43, TMEM11, ACVR2B, SCARF1, LHX5, ACP4, SRPK3, CHST10, HSD11B1L, TPSD1, OAT,
MATN1, MYL9, DCAF5, RPLP2, TADA3, MRPS2, PURB, CEP43, PTGIS, SPNS2, PARD3B, AUP1, MCUR1, LHFPL6, SLC17A5, ZIC5, POLD3, CYTH3, SYBU, LONP1, PRICKLE2, ANOS1, CARS2, MICB, DBNDD1,
FSTL1, CFAP74, OVOL1, INSYN2A, FAM162B, AXIN1, ZNF70, ISG15, ISYNA1, VPS26C, BCL7C, EZH2, BEND4, CELF5, UBE2O, CLDN19, TNRC6C, TMEM98, AHRR, OTUD4, CPA1, DNAJC13, VAMP2, APCDD1L, HHIP,
FRMPD1, VCP, APCDD1, RUFY4, SCUBE1, THAP12, GVQW3, TACC3, NR4A2, NPIPA6, DNMT1, S1PR2, CD46, HS3ST5, MZB1, ECI1, PERM1, MSLN, CUEDC2, ZFP69, METTL8, NCAPH2, C1QL4, CYP51A1, GPR12,
FAHD2B, NCOA5, IL18BP, PKDCC, ADCK5, COL4A4, KCNH6, ST8SIA6, TMEM221, SPPL2A, KIRREL3, GPR137B, SSBP2, ZP4, COL18A1, ADAM19, JAZF1, NHSL3, AUTS2, SMAD6, TNFRSF6B, SERINC5, PHC2, ZKSCAN2, CENPVL2,
NELFB, HOXA13, CTXND1, WDR27, CATSPERQ, HNF1A, PRDM2, MYO18A, MIA3, DIPK1B, UCHL5, LEPROT, SHISA5, KCNA3, PYURF, PIGY, SMPD1, ZNF891, ZNF10, POU6F1, TIAM1, AKT3, VSTM4, LYNX1-SLURP2, KALRN,
SMG1, SFTA2, MYDGF, CENPV, NDUFA10, RMND5A, PSPH, ITGB2, ARHGAP45, AHNAK2, GMDS, PFN1, TWSG1, STK33, COX6A2, PAEP, NETO1, MOAP1, UBAC1, ANO4, CAMK2G, GGPS1, DTNB, NFATC1, PLEC,
CDT1, CNTN4, CLCN7, FLOT2, IRGQ, TRPV6, MDGA1, UFSP1, FASTK, CCDC24, NCAPD3, FBXO33, HSF5, BCAM, MAD2L2, KLRG2, F2R, DAAM2-AS1, TRIR, RNF227, ASAP2, NR1H3, SEPTIN10, GNB4, EPS8L3,
GPHRA, AP1S2, TRIM33, OPLAH, CAMTA1, NOG, H2AC11, PHIP, DIABLO, KCNK13, DSN1, MORN1, GAB3, DDB1, TTC16, PPP6R1, DGKK, LRRC34, LRRIQ4, RALGAPA2, SPC24, POMGNT2, LOC102724560, CEP170B, MMP15,
ARF5, F3, PCSK1N, ZNF277, ZDHHC18, TP53BP2, ANPEP, MAN1A2, XXYLT1, AGO4, PTK2, TONSL, DIP2A, ADNP2, RGCC, IQCE, OPHN1, ORAI3, SUGP2, NRCAM, FBXL8, ARHGEF10L, ZNF579, LHCGR, BTC,
TMEM121B, ACRBP, PHC3, ITGA8, ACTL7B, VPS54, PJVK, GSDMD, CGB1, NIPBL, WWC3, ANKRD13D, GSAP, ZSCAN29, PANK3, FCMR, SEMA3F, ZDHHC17, PLXNA2, DOCK5, PTPN14, ELF4, ADCY4, SS18L1, PDE7A,
CFAP90, SH2D3C, LATS1, FADS2, EIF4E2, CD59, OGFRL1, LPAR2, RNF122, DHRS4L2, PHOSPHO1, JSRP1, CDKN2A, GUCY1A2, OBSL1, FBXO10, CABP2, MTOR, FAM246C, TBX10, FBXW9, TEKTIP1, GRAMD2A, ZNF497, MKRN1,
FEV, OGDHL, ATP4B, CFAP99, USP3, CTNND2, ASPG, ALG11, ITIH1, TMC4, KLK1, ZNF16, EPS8L2, TMUB1, LCN2, ENTREP2, BACE2, GAMT, POU3F1, MICAL3, SLC1A2, DDHD1, SNCG, ADNP, LDHD,
MAP7D2, CHAMP1, SMIM44, HCFC1R1, ABHD12, TRIM52, AIFM3, FBXO31, TRIM65, EMP2, ZNF322, PIK3R1, CHST8, NCOA1, CENPM, SMIM45, ANO8, GNAZ, P4HTM, NXPH4, H2AB2, TENT4A, SCRT2, MCAM, TCF7L1,
NKAIN1, PTPN9, BAIAP2, PNMA8B, SLC25A10, TPRG1L, RPS6KA1, CGB3, ZNF516, FAM228A, FAM120B, ARFGEF1, LIPT2, RNASE3, ADPRS, METTL21A, PDE6B, CBX2, UNC93B1, TAMALIN, SMIM22, SEPTIN12, VTI1B, DAB2IP, MARCHF3,
ZFYVE28, FN3K, APLN, C1QTNF6, UPK3B, NT5C3B, CTRB2, REC114, MAP3K9, SHISA8, HSPA6, ZC3HAV1L, ZBTB12, TMEM80, HOXD12, TTC21B, GLS2, CCDC158, CDK3, PPP1R35, CRIP2, WNK2, RHBDL1, SPRED3, HHIPL1,
CHKB, UROC1, HSPB6, IGLL5, ABLIM2, DIPK1C, ANGPTL8, MOGAT2, SLC2A1, PRG2, GRPEL1, BNC1, ATP13A2, PLD6, ISCA2, ORC6, RAET1L, AMACR, SYNJ2, OVCA2, IL17RA, ZFP28, MAP7, YY1, SIRT2,
SVBP, NUTF2, RRM2, ZNF195, MMP11, CPZ, RIMBP3B, ENTPD4, TTC28, TENT5C, HEG1, ASPH, ZNF697, SGSH, DFFB, GTPBP10, PDE9A, GAPDH, LRPPRC, OCIAD2, GOLGA8A, CEP76, CD47, SAP30L, MYL10

Gene list: TFAP2C
transcription factor AP-2 gamma (activating enhancer binding protein 2 gamma). The protein encoded by this gene is a sequence-specific DNA-binding transcription factor involved in the activation of several developmental genes. The encoded protein can act as either a homodimer or heterodimer with other family members and is induced during retinoic acid-mediated differentiation. It plays a role in the development of the eyes, face, body wall, limbs, and neural tube. [provided by RefSeq, Jul 2008] (NCBI Entrez Gene Database, 7022)
Link: https://ncbi.nlm.nih.gov/gene/7022
